Phenotype: abnormal brain ependyma morphology
Species: Mus musculus
Database: Mouse Genome Informatics, Mammalian Phenotype annotations of single-gene genotypes
Description: any structural anomaly of the cellular membrane that lines the brain ventricles
Identifier: MP:0010152
Parent terms: is a abnormal brain ventricle morphology; is a abnormal ependyma morphology
Child terms with annotated genes: abnormal brain ependyma motile cilium morphology (30)

Genes whose perturbation gives this phenotype (15):
- Dll3 (delta like canonical Notch ligand 3): Dll3<pu>/Dll3<pu> PMID:9662403
- Foxj1 (forkhead box J1): Foxj1<tm1Slb>/Foxj1<tm1Slb> PMID:19906869
- Ccdc88c (coiled-coil domain containing 88C): Ccdc88c<tm1(KOMP)Mbp>/Ccdc88c<tm1(KOMP)Mbp> PMID:32535020
- Ulk4 (unc-51-like kinase 4): Ulk4<tm1Lex>/Ulk4<tm1Lex> PMID:21746835
- Rnd3 (Rho family GTPase 3): Rnd3<Gt(IST12405G10)Tigm>/Rnd3<Gt(IST12405G10)Tigm> PMID:23630292
- Ccp110 (centriolar coiled coil protein 110): Ccp110<tm1.2Asw>/Ccp110<tm1.2Asw> PMID:26965371
- Bicd2 (BICD cargo adaptor 2): Bicd2<tm1.1Hgrd>/Bicd2<tm1.1Hgrd> PMID:24614806
- Lpo (lactoperoxidase): Lpo<em1Zlu>/Lpo<em1Zlu> PMID:34127712
- Cwh43 (cell wall biogenesis 43 C-terminal homolog): Cwh43<em1Mdj>/Cwh43<em1Mdj> PMID:33459505; Cwh43<em1Mdj>/Cwh43<em2Mdj> PMID:33459505
- Trip6 (thyroid hormone receptor interactor 6): Trip6<tm1.2Pher>/Trip6<tm1.2Pher> PMID:34620853
- Pdcd6ip (programmed cell death 6 interacting protein): Pdcd6ip<tm1.2Adz>/Pdcd6ip<tm1.2Adz> PMID:27336173
- Napa (N-ethylmaleimide sensitive fusion protein attachment protein alpha): Napa<hyh>/Napa<hyh> PMID:11706940
- Rsph9 (radial spoke head 9 homolog (Chlamydomonas)): Rsph9<em1Jwji>/Rsph9<em1Jwji> PMID:32709945
- Odad3 (outer dynein arm docking complex subunit 3): Odad3<tm1b(EUCOMM)Hmgu>/Odad3<tm1b(EUCOMM)Hmgu> PMID:31383820
- E2f5 (E2F transcription factor 5): E2f5<tm1Dli>/E2f5<tm1Dli> PMID:9553039

Further genes annotated to more specific terms (22):
- Ak9 (adenylate kinase 9)
- Arl6 (ADP-ribosylation factor-like 6)
- Bbs7 (Bardet-Biedl syndrome 7)
- Ccdc39 (coiled-coil domain containing 39)
- Cep55 (centrosomal protein 55)
- Cetn2 (centrin 2)
- Cfap54 (cilia and flagella associated protein 54)
- Cfap70 (cilia and flagella associated protein 70)
- Col18a1 (collagen, type XVIII, alpha 1)
- Dnaaf2 (dynein, axonemal assembly factor 2)
- Dnaaf5 (dynein, axonemal assembly factor 5)
- Gmnc (geminin coiled-coil domain containing)
- Hoatz (HOATZ cilia and flagella associated protein)
- Hydin (HYDIN, axonemal central pair apparatus protein)
- Jhy (junctional cadherin complex regulator)
- Kif19a (kinesin family member 19A)
- Kif6 (kinesin family member 6)
- Mcidas (multiciliate differentiation and DNA synthesis associated cell cycle protein)
- Pfdn5 (prefoldin 5)
- Rfx4 (regulatory factor X, 4 (influences HLA class II expression))
- Tmem67 (transmembrane protein 67)
- Zmynd10 (zinc finger, MYND domain containing 10)
